Structure: heart (part 4 of 12)
Species: Mus musculus
Database: Alliance of Genome Resources curated wild-type expression
Identifier: EMAPA:16105
Parent terms: is a organ; part of cardiovascular system; part of heart and pericardium
Child terms with annotated genes: cardiogenic plate (55); heart mesentery (34); primitive heart tube (579); sinus venosus (91); bulbus cordis (61); common atrial chamber (143); outflow tract (396); primitive ventricle (321); atrioventricular canal (202); heart atrium (1369); bulboventricular groove (4); endocardial cushion (222); heart ventricle (1559); bulboventricular region (14); bulbar cushion (11); endocardial tissue (62); heart valve (393); aortic sinus (1); endocardial tube (77); endocardial lining (261); cardiac jelly (12); cardiac muscle tissue (631); coronary vascular plexus (6); heart blood vessel (71); heart septum (148); impulse conducting system (40); heart mesenchyme (37); cardiac fibrous skeleton (1); cardiac interstitium (8); heart valve primordium (9); heart endothelium (29); secondary heart field (74); heart apex (21); primary heart field (14); heart trabecula (119); atrioventricular sulcus (10)
Aspect: anatomical structure
Further genes annotated only to more specific terms: 370

Genes expressed here, continued:
- Dtx1: (TS20, RNA in situ) PMID:11731257; (TS24, RT-PCR) PMID:17198697; 1 more
- Duoxa1: (TS28, RT-PCR) PMID:20233719
- Duoxa2: (TS28, RT-PCR) PMID:20233719
- Dusp1: (TS22, RNA in situ) PMID:14681479
- Dusp10: (TS22, RNA in situ) PMID:14681479
- Dusp14 (dual specificity phosphatase 14): (TS22, RNA in situ) PMID:14681479
- Dusp16: (TS22, RNA in situ) PMID:14681479; (TS28, RT-PCR) PMID:27914912
- Dusp22: (TS28, northern) PMID:12138158
- Dusp6: (TS28, northern) PMID:12128234
- Dusp9: (TS22, RNA in situ) PMID:14681479
- Dux: (TS28, RT-PCR) PMID:17668377
- Dvl1: (TS27, RT-PCR) PMID:21041481; (TS26, RT-PCR) PMID:21041481; 4 more
- Dvl2: (TS22, western) PMID:32511952; (TS20, RT-PCR) PMID:32511952; 5 more
- Dvl3: (TS17, RNA in situ) PMID:8922524; (TS23, RNA in situ) PMID:21267068; 1 more
- Dync1h1: (TS27, RT-PCR) PMID:16309881; (TS28, RT-PCR) PMID:16309881
- Dync1i1: (TS19, RT-PCR) PMID:22914741
- Dync1i2: (TS28, northern) PMID:10049579; (TS28, RT-PCR) PMID:20657784
- Dync2li1: (TS18, RNA in situ) PMID:14613977
- Dynll1: (TS22, northern) PMID:22167198
- Dynlt1b: (TS28, northern) PMID:9185665
- Dyrk1a: (TS28, northern) PMID:11159515; (TS28, RT-PCR) PMID:12466854; 3 more
- Dyrk2: (TS28, northern) PMID:11159515
- Dyrk3: (TS28, northern) PMID:11159515
- Dytn (dystrotelin): (TS28, RT-PCR) PMID:17233888
- E130116C07Rik: (TS19, RT-PCR) PMID:24375461; (TS22, RT-PCR) PMID:24375461; 1 more
- E230032D23Rik: (TS27, RT-PCR) PMID:22595876
- E2f1: (TS28, RT-PCR) PMID:22403008; (TS25, RNA in situ) PMID:8788032; 10 more
- E2f2: (TS28, RT-PCR) PMID:22403008; (TS26, RNA in situ) PMID:9376316; 3 more
- E2f3: (TS28, RT-PCR) PMID:22403008; (TS19, RNA in situ) PMID:9376316; 5 more
- E2f4: (TS28, western) PMID:10853823; (TS22, RNA in situ) PMID:14681479; 3 more
- E2f5: (TS17, RNA in situ) PMID:20059953; (TS28, western) PMID:10853823; 3 more
- E2f6: (TS24, western) PMID:22403008; (TS20, western) PMID:10853823; 8 more
- E330034G19Rik: (TS27, RT-PCR) PMID:17567914
- E4f1: (TS26, RT-PCR) PMID:39747033; (TS28, northern) PMID:9530632
- Eaf1: (TS28, knock-in reporter) PMID:24194600
- Ebag9: (TS28, northern) PMID:11374862; (TS28, western) PMID:11374862
- Ebf2: (TS28, northern) PMID:9389446
- Ebf3: (TS26, RT-PCR) PMID:24786561; (TS28, northern) PMID:9389446
- Ece1: (TS28, northern) PMID:10811845
- Ece2: (TS28, northern) PMID:10811845; (TS20, RT-PCR) PMID:10811845; 1 more
- Echdc2: (TS22, RNA in situ) PMID:14681479
- Echs1: (TS21, RT-PCR) PMID:33913477; (TS21, western) PMID:33913477
- Eci2: (TS22, RNA in situ) PMID:14681479; (TS28, knock-in reporter) PMID:24194600
- Ecm1: (TS24, northern) PMID:7608209
- Ecrg4: (TS28, RT-PCR) PMID:21349154
- Ecscr: (TS28, RT-PCR) PMID:19416853; (TS28, northern) PMID:19416853
- Eda2r: (TS28, RT-PCR) PMID:14749376
- Edf1: (TS28, northern) PMID:11587857; (TS28, western) PMID:11587857
- Edil3: (TS20, RT-PCR) PMID:17274974; (TS24, RT-PCR) PMID:17198697; 1 more
- Edn1: (TS28, northern) PMID:8824799; (TS27, RT-PCR) PMID:12193078; 10 more
- Edn2: (TS27, RT-PCR) PMID:12193078; (TS25, RT-PCR) PMID:12193078; 3 more
- Edn3: (TS28, RT-PCR) PMID:10194519
- Ednra: (TS28, knock-in reporter) PMID:24194600; (TS28, RT-PCR) PMID:10194519; 4 more
- Ednrb (endothelin receptor type B): (TS17, knock-in reporter) PMID:12812796; (TS17, RNA in situ) PMID:26238476; 3 more
- Eea1: (TS28, immunohistochemistry) PMID:28973536
- Eef1a1: (TS28, RT-PCR)
- Eef1a2: (TS28, RT-PCR)
- Eef1akmt2: (TS28, knock-in reporter) PMID:24194600
- Eef1b2: (TS28, RT-PCR) PMID:24589776; (TS27, RT-PCR) PMID:24589776
- Efcab14: (TS28, knock-in reporter) PMID:24194600
- Efemp2: (TS28, RT-PCR); (TS28, knock-in reporter); 1 more
- Efhb: (TS28, RT-PCR) PMID:15112104
- Efhc1: (TS28, western) PMID:18164683
- Efhd2: (TS13, RNA in situ) PMID:18973680
- Efna1: (TS22, RNA in situ) PMID:14681479; (TS17, RNA in situ) PMID:26238476
- Efna2: (TS22, RNA in situ) PMID:14681479
- Efna3: (TS22, RNA in situ) PMID:14681479
- Efna5: (TS22, RNA in situ) PMID:14681479
- Efnb1: (TS22, RNA in situ) PMID:14681479; (TS28, northern) PMID:7649373
- Efnb3: (TS22, RNA in situ) PMID:14681479; (TS28, northern) PMID:8808709; 1 more
- Efs: (TS28, RT-PCR)
- Eftud2: (TS15, RNA in situ) PMID:31276534; (TS17, RNA in situ) PMID:31276534
- Egf: (TS28, RT-PCR); (TS28, RT-PCR) PMID:18069687
- Egfl7: (TS28, RT-PCR) PMID:18694565; (TS28, RT-PCR) PMID:15162510; 6 more
- Egfl8: (TS28, RT-PCR) PMID:15162510
- Egfr: (TS27, western) PMID:14499647; (TS15, RNA in situ) PMID:15533812
- Egln3: (TS28, RT-PCR) PMID:31202927; (TS28, knock-in reporter) PMID:24194600
- Egr1: (TS27, RT-PCR) PMID:27694478; (TS28, northern) PMID:2351070; 5 more
- Ehd1: (TS28, northern) PMID:10395801
- Ehhadh: (TS25, RT-PCR) PMID:22154759; (TS28, RT-PCR) PMID:22154759; 2 more
- Ehmt2 (euchromatic histone lysine N-methyltransferase 2): (TS22, RNA in situ) PMID:14681479
- Ei24: (TS28, northern) PMID:10965130; (TS28, RT-PCR)
- Eid1: (TS28, northern) PMID:14585496
- Eid2: (TS28, northern) PMID:14585496
- Eif1a: (TS28, northern) PMID:9753744
- Eif1ad: (TS28, knock-in reporter) PMID:24194600
- Eif1b: (TS28, knock-in reporter) PMID:24194600
- Eif2ak2: (TS28, RT-PCR) PMID:12161430
- Eif2ak3: (TS28, RT-PCR) PMID:17540781
- Eif2ak4: (TS26, RT-PCR) PMID:32324833
- Eif2s1: (TS24, western) PMID:38266827; (TS28, western) PMID:25332179; 5 more
- Eif2s2: (TS28, northern) PMID:12051830
- Eif2s3x: (TS28, northern) PMID:12023983
- Eif2s3y: (TS28, RT-PCR) PMID:12023983; (TS28, northern) PMID:12023983
- Eif3e: (TS28, northern) PMID:7853537; (TS28, western) PMID:30087825; 1 more
- Eif3m: (TS28, northern) PMID:10568747
- Eif4a1: (TS28, western) PMID:26095252
- Eif4e: (TS28, western) PMID:26095252; (TS28, RT-PCR) PMID:26095252
- Eif4ebp1: (TS22, western) PMID:40593704; (TS26, western) PMID:40593704; 4 more
- Eif4ebp2: (TS28, western) PMID:26095252
- Eif4g1: (TS28, western) PMID:26095252
- Eif4g2: (TS28, northern) PMID:9027506; (TS28, knock-in reporter) PMID:24194600
- Eif4h: (TS28, western) PMID:11003705; (TS28, RT-PCR) PMID:11003705; 1 more
- Eif5a: (TS21, immunohistochemistry) PMID:20458750
- Elavl1: (TS28, western) PMID:11103939; (TS28, western) PMID:20584986; 3 more
- Elavl2: (TS28, northern) PMID:9763509; (TS27, RT-PCR) PMID:17567914
- Elavl4: (TS28, RT-PCR) PMID:20584986
- Elf4: (TS22, RNA in situ) PMID:14681479
- Elk1: (TS22, RNA in situ) PMID:14681479
- Elk3: (TS22, RNA in situ) PMID:14681479; (TS13, RNA in situ) PMID:11287193
- Ell: (TS28, northern) PMID:9037066
- Ell2: (TS19, RNA in situ) PMID:20059953; (TS19, RNA in situ) PMID:24146773
- Elmo1: (TS28, RT-PCR) PMID:31521773
- Elmo2: (TS28, RT-PCR) PMID:31521773
- Elmo3: (TS28, RT-PCR) PMID:31521773
- Elmod1: (TS28, northern) PMID:22558334
- Elmod2: (TS28, knock-in reporter) PMID:24194600
- Eln: (TS20, RT-PCR) PMID:39556044
- Elof1: (TS28, knock-in reporter) PMID:24194600
- Elovl1: (TS28, RT-PCR) PMID:21574244
- Elovl4: (TS28, RT-PCR) PMID:15028285
- Elovl5: (TS22, RNA in situ) PMID:14681479
- Elp1: (TS28, northern) PMID:11747609
- Emc10: (TS28, knock-in reporter) PMID:24194600
- Emc6: (TS28, knock-in reporter) PMID:24194600
- Emc8: (TS28, knock-in reporter) PMID:24194600
- Emc9: (TS28, RT-PCR) PMID:11345588
- Emcn: (TS28, RT-PCR) PMID:11554756; (TS22, immunohistochemistry) PMID:22138150; 1 more
- Emd: (TS24, western) PMID:37067297
- Emg1: (TS28, northern) PMID:20858271; (TS28, knock-in reporter) PMID:24194600
- Emilin1: (TS28, northern) PMID:12475644
- Emilin2: (TS17, RNA in situ) PMID:14996434; (TS13, RNA in situ) PMID:14996434; 2 more
- Eml2: (TS28, knock-in reporter) PMID:24194600; (TS16, RNA in situ) PMID:17286962; 1 more
- Emp2: (TS15, RNA in situ) PMID:30773261
- Emp3: (TS28, northern) PMID:9204931; (TS23, northern) PMID:9204931
- En1: (TS19, RNA in situ) PMID:24146773; (TS19, RNA in situ) PMID:20059953; 2 more
- En2: (TS28, RT-PCR)
- Enah: (TS23, RT-PCR) PMID:41666193; (TS22, RT-PCR) PMID:19075228; 5 more
- Enc1: (TS22, RNA in situ) PMID:14681479
- Endog: (TS28, immunohistochemistry) PMID:17762883
- Eng: (TS23, immunohistochemistry) PMID:33373688; (TS15, knock-in reporter) PMID:10562296; 1 more
- Eno1 (enolase 1, alpha non-neuron): (TS25, RT-PCR) PMID:27215380; (TS22, RNA in situ) PMID:14681479; 1 more
- Eno2: (TS25, RT-PCR) PMID:27215380; (TS28, RT-PCR); 3 more
- Eno3: (TS20, RT-PCR) PMID:7556143; (TS24, RT-PCR) PMID:7556143; 7 more
- Enpp1: (TS17, RNA in situ) PMID:26238476
- Enpp2: (TS22, RNA in situ) PMID:14681479
- Enpp5: (TS28, knock-in reporter) PMID:24194600
- Entpd1: (TS22, RNA in situ) PMID:14681479; (TS28, knock-in reporter) PMID:24194600
- Entpd4 (ectonucleoside triphosphate diphosphohydrolase 4): (TS22, RNA in situ) PMID:14681479
- Entpd5: (TS28, northern) PMID:10506756; (TS28, western) PMID:10506756
- Ep300: (TS21, RT-PCR) PMID:19272189; (TS17, western) PMID:19272189; 16 more
- Epas1: (TS28, northern) PMID:9113979; (TS28, northern) PMID:9178256; 5 more
- Epb41: (TS28, knock-in reporter) PMID:24194600
- Epb41l1: (TS28, knock-in reporter) PMID:24194600
- Epb41l4a: (TS28, knock-in reporter) PMID:24194600
- Epb42: (TS12, RNA in situ) PMID:9427728; (TS28, northern) PMID:9427728; 4 more
- Epc1: (TS27, RT-PCR) PMID:17192267; (TS26, northern) PMID:17192267; 12 more
- Epcip: (TS17, RNA in situ) PMID:12466854; (TS28, RT-PCR) PMID:12466854; 1 more
- Epha2: (TS28, northern) PMID:8183555
- Epha4: (TS28, northern) PMID:1281307; (TS22, RNA in situ) PMID:14681479
- Epha7: (TS13, RNA in situ) PMID:8541219; (TS14, RNA in situ) PMID:8541219; 8 more
- Ephb3: (TS28, northern) PMID:7478528
- Ephb4 (Eph receptor B4): (TS28, northern) PMID:7478528; (TS24, RNA in situ) PMID:7478528; 2 more
- Ephb6: (TS22, RNA in situ) PMID:14681479
- Ephx2: (TS22, RNA in situ) PMID:14681479
- Epn2: (TS23, RT-PCR) PMID:41666193; (TS28, RT-PCR) PMID:41666193
- Epo: (TS12, immunohistochemistry); (TS15, RT-PCR) PMID:24309470
- Epor: (TS17, immunohistochemistry) PMID:24806289; (TS13, RT-PCR) PMID:24806289; 17 more
- Eps15: (TS20, immunohistochemistry) PMID:10906484; (TS22, immunohistochemistry) PMID:10906484
- Eps15l1: (TS22, immunohistochemistry) PMID:10906484; (TS20, immunohistochemistry) PMID:10906484
- Eps8: (TS28, northern) PMID:14565974
- Eps8l1: (TS28, northern) PMID:14565974
- Erap1: (TS28, RT-PCR)
- Eras: (TS28, RT-PCR) PMID:28117393; (TS28, northern) PMID:12787504
- Erbb2: (TS23, RT-PCR) PMID:21402699; (TS28, RT-PCR); 4 more
- Erbb3: (TS28, RT-PCR); (TS15, RNA in situ) PMID:14648841; 1 more
- Erbb4: (TS17, RT-PCR) PMID:21402699; (TS27, western) PMID:14499647; 7 more
- Erc1: (TS28, knock-in reporter) PMID:24194600
- Ercc1: (TS28, northern) PMID:20407824; (TS28, western) PMID:20407824
- Ercc6l (excision repair cross-complementing rodent repair deficiency complementation group 6 like): (TS17, RNA in situ) PMID:15917148; (TS17, RT-PCR) PMID:15917148; 1 more
- Ereg: (TS28, RT-PCR) PMID:18069687
- Erg: (TS17, RNA in situ) PMID:12466854; (TS22, RNA in situ) PMID:14681479; 2 more
- Erh: (TS22, RNA in situ) PMID:14681479
- Ermp1: (TS28, knock-in reporter) PMID:24194600
- Ern1: (TS28, RT-PCR) PMID:11146108
- Ero1a: (TS28, RT-PCR) PMID:31202927
- Ero1b: (TS28, RT-PCR) PMID:25332179
- Erp44: (TS27, knock-in reporter) PMID:25332179; (TS20, western) PMID:25332179; 7 more
- Esam: (TS28, northern) PMID:11279107; (TS21, RNA in situ) PMID:11279107
- Esco2: (TS22, RNA in situ) PMID:14681479
- Espl1: (TS26, RT-PCR) PMID:27694478; (TS27, RT-PCR) PMID:27694478
- Esr1: (TS28, RT-PCR)
- Esrra: (TS27, RT-PCR) PMID:32212902; (TS23, RNA in situ) PMID:9271417; 14 more
- Esrrb: (TS28, northern) PMID:8652414; (TS22, RT-PCR) PMID:32212902; 4 more
- Esrrg: (TS13, knock-in reporter) PMID:17618853; (TS25, RT-PCR) PMID:32212902; 15 more
- Ess2: (TS28, RT-PCR) PMID:14614146; (TS28, northern) PMID:9499415; 1 more
- Esyt1: (TS28, RT-PCR) PMID:27399837; (TS28, RT-PCR) PMID:25486202
- Esyt2: (TS28, RT-PCR) PMID:25486202; (TS28, RT-PCR) PMID:27399837; 1 more
- Esyt3: (TS28, RT-PCR) PMID:27399837
- Etfa: (TS22, RNA in situ) PMID:14681479
- Etfdh (electron transferring flavoprotein, dehydrogenase): (TS22, RNA in situ) PMID:14681479
- Etl4: (TS28, northern) PMID:16204209
- Etnk2: (TS21, RT-PCR) PMID:18755794
- Ets1: (TS22, northern) PMID:7689222; (TS22, RNA in situ) PMID:14681479; 3 more
- Ets2: (TS23, northern) PMID:7689222; (TS24, RT-PCR) PMID:39085358; 17 more
- Etv1: (TS28, northern) PMID:9285689; (TS28, northern) PMID:1340465; 1 more
- Etv5: (TS17, RNA in situ) PMID:24146773; (TS17, RNA in situ) PMID:20059953; 4 more
- Etv6: (TS28, northern) PMID:9250681; (TS22, RNA in situ) PMID:14681479
- Eva1c: (TS22, RNA in situ) PMID:14681479; (TS17, RNA in situ) PMID:12466854; 1 more
- Evc: (TS20, RT-PCR) PMID:19251731; (TS17, immunohistochemistry) PMID:19251731; 4 more
- Evc2: (TS21, RT-PCR) PMID:19251731; (TS28, northern) PMID:12136126; 5 more
- Evi2a (ecotropic viral integration site 2a): (TS17, RT-PCR) PMID:16138909; (TS20, RT-PCR) PMID:16138909; 1 more
- Evi2b: (TS22, RT-PCR) PMID:16138909; (TS20, RT-PCR) PMID:16138909; 1 more
- Evi5: (TS28, northern) PMID:9070650
- Evl: (TS28, western) PMID:10069337; (TS28, knock-in reporter) PMID:24194600
- Ewsr1: (TS17, RT-PCR) PMID:19998061; (TS19, RT-PCR) PMID:19998061; 2 more
- Exo1: (TS27, RT-PCR) PMID:27694478; (TS26, RT-PCR) PMID:27694478
- Exosc8: (TS28, knock-in reporter) PMID:24194600
- Ext1: (TS28, northern) PMID:9703997; (TS22, RNA in situ) PMID:14681479
- Ext2 (exostosin glycosyltransferase 2): (TS22, RNA in situ) PMID:14681479; (TS28, northern) PMID:9232192
- Extl1: (TS28, northern) PMID:10878610
- Extl2: (TS28, RT-PCR) PMID:10965119; (TS28, northern) PMID:23395820; 1 more
- Extl3: (TS24, RNA in situ) PMID:14618397; (TS26, RNA in situ) PMID:14618397; 4 more
- Eya1: (TS19, RNA in situ) PMID:16870172; (TS21, RT-PCR) PMID:20956555; 4 more
- Eya3: (TS28, RT-PCR) PMID:19102749; (TS28, northern) PMID:9049631
- Eya4: (TS28, RT-PCR) PMID:18219393; (TS15, RNA in situ) PMID:20059953; 1 more
- Ezh1: (TS28, RT-PCR) PMID:9584197; (TS28, RT-PCR) PMID:40923763
- Ezh2: (TS20, immunohistochemistry) PMID:21630475; (TS20, immunohistochemistry) PMID:22215809; 13 more
- Ezr: (TS24, RNA in situ) PMID:23229862; (TS22, RNA in situ) PMID:14681479; 1 more
- F11r: (TS28, RT-PCR) PMID:16914739
- F2: (TS28, RT-PCR) PMID:15265030
- F2r: (TS20, RNA in situ) PMID:8291612; (TS17, RNA in situ) PMID:8291612; 3 more
- F2rl2: (TS23, RNA in situ) PMID:15457341; (TS24, RNA in situ) PMID:15457341
- F2rl3: (TS28, northern) PMID:9716134
- F3: (TS15, immunohistochemistry) PMID:24879059; (TS15, immunohistochemistry) PMID:8686734; 5 more
- F7: (TS28, RT-PCR)
- F730043M19Rik: (TS28, RT-PCR) PMID:29716997
- F8: (TS28, RT-PCR)
- F830047L01Rik: (TS19, RT-PCR) PMID:24375461; (TS26, RT-PCR) PMID:24375461; 1 more
- F830230K02Rik: (TS26, RT-PCR) PMID:24375461; (TS22, RT-PCR) PMID:24375461; 1 more
- Faap20: (TS28, knock-in reporter) PMID:25917546
- Fabp3: (TS28, RT-PCR); (TS28, RT-PCR) PMID:39195232; 6 more
- Fabp4: (TS27, RT-PCR) PMID:25505152; (TS28, RT-PCR) PMID:39195232; 4 more
- Fabp6: (TS28, RT-PCR)
- Fadd: (TS28, RT-PCR)
- Faf1: (TS28, northern) PMID:18303090; (TS28, RT-PCR)
- Faim: (TS28, RT-PCR) PMID:11483211; (TS28, northern) PMID:11483211
- Faim2: (TS28, RT-PCR)
- Faiml: (TS28, RT-PCR) PMID:34326397
- Fam120b: (TS28, western) PMID:17595322; (TS28, northern) PMID:17595322; 1 more
- Fam120c: (TS28, RT-PCR) PMID:14585507
- Fam124b: (TS28, RT-PCR) PMID:23285124; (TS28, western) PMID:23285124; 1 more
- Fam13b: (TS28, knock-in reporter) PMID:24194600
- Fam181b: (TS17, RNA in situ) PMID:26238476; (TS28, RT-PCR) PMID:26407640
- Fam217b: (TS28, knock-in reporter) PMID:24194600
- Fam220a: (TS28, western) PMID:23917203; (TS28, northern) PMID:23917203
- Fam246a: (TS28, RT-PCR) PMID:32668405
- Fam3b: (TS17, RNA in situ) PMID:12466854
- Fam3c: (TS28, western) PMID:27256505
- Fam89b: (TS24, northern) PMID:10512749
- Fanca: (TS28, northern) PMID:11918676; (TS28, northern) PMID:10936049; 1 more
- Fancg: (TS28, northern) PMID:11918676
- Fancl: (TS28, RT-PCR) PMID:12417526
- Farsa (phenylalanyl-tRNA synthetase, alpha subunit): (TS22, RNA in situ) PMID:14681479
- Fas: (TS25, western) PMID:25505152; (TS27, western) PMID:25505152; 1 more
- Fastkd2: (TS28, knock-in reporter) PMID:24194600
- Fastkd5: (TS28, knock-in reporter) PMID:24194600
- Fat1: (TS28, RT-PCR) PMID:16059920
- Fat2: (TS28, RT-PCR) PMID:16059920
- Fat3: (TS28, RT-PCR) PMID:31202927
- Fat4: (TS28, RT-PCR) PMID:16059920
- Fblim1: (TS28, northern) PMID:14757752
- Fbln1: (TS21, northern) PMID:8850569; (TS17, knock-in reporter) PMID:18538758; 8 more
- Fbln2: (TS27, northern) PMID:8850569; (TS17, RNA in situ) PMID:8850569; 1 more
- Fbn1: (TS14, RNA in situ) PMID:7829516; (TS28, northern) PMID:17943183
- Fbn2: (TS28, RT-PCR) PMID:11285249
- Fbp1: (TS25, RT-PCR) PMID:27215380
- Fbp2: (TS28, RT-PCR); (TS25, RT-PCR) PMID:27215380
- Fbxl20: (TS28, knock-in reporter) PMID:24194600
- Fbxl5: (TS28, RT-PCR) PMID:23135277
- Fbxo11: (TS28, immunohistochemistry) PMID:17035249; (TS28, knock-in reporter) PMID:24194600; 6 more
- Fbxo15: (TS28, northern) PMID:12787504
- Fbxo24 (F-box protein 24): (TS15, RNA in situ) PMID:20059953; (TS17, RNA in situ) PMID:20059953; 1 more
- Fbxo25: (TS28, northern) PMID:16278047
- Fbxo30: (TS28, knock-in reporter) PMID:24194600
- Fbxo31: (TS28, knock-in reporter) PMID:24194600
- Fbxo32: (TS17, RNA in situ) PMID:16870172; (TS16, RNA in situ) PMID:17286962; 3 more
- Fbxo38: (TS28, northern) PMID:14729953
- Fbxo41: (TS17, RNA in situ) PMID:26238476
- Fbxo5: (TS28, RT-PCR) PMID:16456547
- Fbxo6: (TS28, northern) PMID:12939278
- Fbxo8: (TS17, RNA in situ) PMID:26238476
- Fbxw7as1: (TS28, northern) PMID:16293765; (TS15, immunohistochemistry) PMID:16293765
- Fbxw8: (TS28, western) PMID:17998335
- Fdps: (TS26, RT-PCR) PMID:39682078; (TS22, RNA in situ) PMID:14681479
- Fdxacb1: (TS28, knock-in reporter) PMID:24194600
- Fech: (TS22, RNA in situ) PMID:14681479
- Fem1a: (TS28, northern) PMID:9828124
- Fem1b: (TS28, northern) PMID:9828124
- Fem1c: (TS17, RNA in situ) PMID:20059953
- Fen1: (TS28, RT-PCR) PMID:15967598
- Fendrr: (TS20, RT-PCR) PMID:24939938; (TS28, RT-PCR) PMID:24939938
- Fermt1: (TS28, RT-PCR) PMID:16876785; (TS28, northern) PMID:16876785
- Fermt2: (TS28, RT-PCR) PMID:16876785; (TS28, northern) PMID:16876785
- Fermt3: (TS28, RT-PCR) PMID:16876785; (TS28, northern) PMID:16876785; 1 more
- Fetub: (TS25, RT-PCR) PMID:30189195; (TS28, RT-PCR) PMID:30189195
- Ffar3: (TS28, RT-PCR) PMID:21518883
- Fga: (TS27, immunohistochemistry) PMID:9788960
- Fgb (fibrinogen beta chain): (TS27, immunohistochemistry) PMID:9788960
- Fgd1: (TS28, northern) PMID:10721717; (TS28, RT-PCR)
- Fgd5: (TS15, RNA in situ) PMID:17462595; (TS28, RT-PCR) PMID:22328776
- Fgf1: (TS21, northern) PMID:2318343; (TS22, RNA in situ) PMID:14681479; 3 more
- Fgf10: (TS22, RNA in situ) PMID:14681479; (TS28, northern) PMID:9332392; 2 more
- Fgf11: (TS22, RNA in situ) PMID:14681479; (TS26, RNA in situ) PMID:10644718
- Fgf12: (TS17, RNA in situ) PMID:11238910; (TS15, RT-PCR) PMID:22898778; 2 more
- Fgf13: (TS26, RNA in situ) PMID:10644718; (TS20, RNA in situ) PMID:10644718; 1 more
- Fgf14: (TS22, RNA in situ) PMID:14681479; (TS28, RNase protection) PMID:10640713
- Fgf16 (fibroblast growth factor 16): (TS26, RT-PCR) PMID:18816849; (TS15, RT-PCR) PMID:18565327; 6 more
- Fgf17: (TS12, RNA in situ) PMID:9651520; (TS11, RNA in situ) PMID:9651520
- Fgf18: (TS28, northern) PMID:9742123
- Fgf2: (TS28, northern) PMID:9461194; (TS22, RNA in situ) PMID:14681479; 4 more
- Fgf20: (TS16, RNA in situ) PMID:11900978
- Fgf21: (TS28, RT-PCR) PMID:28336912
- Fgf3: (TS17, RNA in situ) PMID:8186145
- Fgf4: (TS17, RNA in situ) PMID:8186145; (TS28, northern) PMID:9461194
- Fgf5: (TS21, northern) PMID:2318343; (TS28, northern) PMID:9461194; 3 more
- Fgf7: (TS13, RNA in situ) PMID:8186145
- Fgf8: (TS11, RNA in situ) PMID:9651520; (TS15, RNA in situ) PMID:35618654; 3 more
- Fgf9: (TS25, western) PMID:18079413; (TS15, RT-PCR) PMID:22898778; 11 more
- Fgfbp3: (TS17, RNA in situ) PMID:26238476
- Fgfr1: (TS22, RNA in situ) PMID:14681479; (TS25, northern) PMID:8382556; 8 more
- Fgfr2: (TS25, northern) PMID:8382556; (TS13, RNA in situ) PMID:8026341; 3 more
- Fgfr3: (TS28, northern) PMID:8382556; (TS22, RNA in situ) PMID:14681479; 1 more
- Fgfr4: (TS22, RNA in situ) PMID:14681479; (TS28, RT-PCR) PMID:18186042
- Fgfrl1: (TS17, RNA in situ) PMID:19383940
- Fgg: (TS27, immunohistochemistry) PMID:9788960
- Fh1: (TS28, northern) PMID:9032278; (TS22, RNA in situ) PMID:14681479; 2 more
- Fhdc1: (TS28, RT-PCR) PMID:26272686
- Fhl1: (TS28, northern) PMID:10906474; (TS22, RNA in situ) PMID:14681479
- Fhl2: (TS28, northern) PMID:10906474; (TS19, RNA in situ) PMID:24146773; 22 more
- Fhl3: (TS28, northern) PMID:10906474; (TS28, RT-PCR) PMID:10906474
- Fhl5: (TS15, RNA in situ) PMID:20059953
- Fhod1: (TS28, RT-PCR) PMID:26272686
- Fhod3: (TS13, knock-in reporter) PMID:23213483; (TS26, western) PMID:26848968; 19 more
- Fibin: (TS28, RT-PCR) PMID:21615908
- Fign: (TS26, RT-PCR) PMID:28302752; (TS20, RT-PCR) PMID:28302752; 3 more
- Firre: (TS17, RNA in situ) PMID:31723143
- Fis1: (TS28, RT-PCR) PMID:27166947; (TS23, RT-PCR) PMID:42090289; 1 more
- Fitm2: (TS28, knock-in reporter) PMID:24194600
- Fkbp10: (TS25, knock-in reporter) PMID:24777781
- Fkbp15: (TS26, western) PMID:16756961
- Fkbp3: (TS28, northern) PMID:15908283; (TS15, RNA in situ) PMID:15908283; 1 more
- Fkbp5: (TS28, RT-PCR)
- Fkbp7: (TS26, RT-PCR) PMID:9806833; (TS27, RT-PCR) PMID:9806833; 4 more
- Fkbp8: (TS28, western) PMID:25077969
- Fkbp9: (TS28, northern) PMID:10524204
- Fktn: (TS28, northern) PMID:12408965; (TS28, RT-PCR) PMID:12408965
- Flcn: (TS15, RNA in situ) PMID:19850877; (TS28, RT-PCR) PMID:19850877; 1 more
- Fli1: (TS17, RNA in situ) PMID:12466854
- Flna: (TS27, western) PMID:28175289
- Flnb: (TS17, knock-in reporter) PMID:17635842; (TS27, western) PMID:28175289
- Flnc: (TS26, RT-PCR) PMID:19075228; (TS15, RNA in situ) PMID:10679933; 9 more
- Flot1: (TS22, RNA in situ) PMID:14681479
- Flot2 (flotillin 2): (TS28, RT-PCR)
- Flrt1: (TS28, northern) PMID:16872596
- Flrt2 (fibronectin leucine rich transmembrane protein 2): (TS17, RNA in situ) PMID:18448090; (TS13, RNA in situ) PMID:19635589; 1 more
- Flrt3: (TS28, northern) PMID:16872596
- Flt1: (TS13, knock-in reporter) PMID:8875071; (TS13, RNA in situ) PMID:8875071; 4 more
- Flt3l: (TS28, northern) PMID:8145851
- Flt4: (TS19, RT-PCR) PMID:18508041; (TS28, northern) PMID:9012504; 1 more
- Flvcr1: (TS28, RT-PCR) PMID:23187127
- Flywch1: (TS28, knock-in reporter) PMID:24194600
- Fmn1: (TS28, northern) PMID:2392150; (TS28, RT-PCR) PMID:26272686
- Fmn2: (TS28, RT-PCR) PMID:26272686
- Fmnl1 (formin-like 1): (TS28, northern) PMID:10958683
- Fmnl3: (TS28, knock-in reporter) PMID:24194600
- Fmo2: (TS22, RNA in situ) PMID:14681479
- Fmr1: (TS28, northern) PMID:19362146; (TS28, RT-PCR) PMID:19362146
- Fn1: (TS15, immunohistochemistry) PMID:28348210; (TS20, immunohistochemistry) PMID:8937746; 19 more
- Fndc4: (TS28, northern) PMID:12384288
- Fndc5: (TS28, northern) PMID:12112469; (TS28, northern) PMID:12384288; 4 more
- Fnta: (TS28, knock-in reporter) PMID:24194600; (TS28, RT-PCR)
- Fos: (TS22, RT-PCR) PMID:37067297; (TS28, RT-PCR)
- Fosl2: (TS28, RT-PCR) PMID:7700631
- Foxa1: (TS21, RT-PCR) PMID:17198697; (TS24, RT-PCR) PMID:17198697
- Foxa2: (TS28, RT-PCR) PMID:24939938; (TS16, RT-PCR) PMID:15778864; 1 more
- Foxa3: (TS28, RNase protection) PMID:8034310; (TS17, RNA in situ) PMID:20059953; 1 more
- Foxc1 (forkhead box C1): (TS17, knock-in reporter) PMID:9635428; (TS15, RNA in situ) PMID:10474162; 7 more
- Foxc2: (TS15, RNA in situ) PMID:15664398; (TS13, RNA in situ) PMID:8674414; 1 more
- Foxd1: (TS28, RT-PCR) PMID:30158529; (TS21, RT-PCR) PMID:30158529; 4 more
- Foxd3 (forkhead box D3): (TS20, RNA in situ) PMID:41155247; (TS21, RNA in situ) PMID:41155247
- Foxe3 (forkhead box E3): (TS22, RNA in situ) PMID:14681479
- Foxf1: (TS28, RT-PCR) PMID:24939938; (TS28, knock-in reporter) PMID:12711542; 2 more
- Foxh1: (TS15, RNA in situ) PMID:10349617; (TS12, RNA in situ) PMID:10349617; 1 more
- Foxi1: (TS17, RNA in situ) PMID:20059953; (TS15, RNA in situ) PMID:20059953
- Foxj1: (TS17, RNA in situ) PMID:20059953; (TS26, RT-PCR) PMID:28666954; 3 more
- Foxj2: (TS22, RNA in situ) PMID:14681479; (TS28, northern) PMID:11025217
- Foxk1: (TS28, RT-PCR) PMID:9271401
- Foxl1: (TS22, RNA in situ) PMID:14681479
- Foxm1: (TS28, RT-PCR) PMID:27601681; (TS19, immunohistochemistry) PMID:27601681; 4 more
- Foxn2: (TS17, RNA in situ) PMID:20059953
- Foxn3: (TS28, RT-PCR) PMID:20691664
- Foxo1: (TS28, northern) PMID:10880363; (TS28, knock-in reporter) PMID:24194600
- Foxo3: (TS21, immunohistochemistry) PMID:19800350; (TS28, northern) PMID:10880363; 7 more
- Foxo4: (TS28, northern) PMID:10880363
- Foxo6: (TS28, RT-PCR) PMID:28077597
- Foxp1: (TS15, RNA in situ) PMID:20059953; (TS28, northern) PMID:11358962; 1 more
- Foxp2: (TS28, northern) PMID:11358962
- Foxp4: (TS28, northern) PMID:12818433; (TS28, northern) PMID:14516685
- Foxr1 (forkhead box R1): (TS25, RT-PCR) PMID:34723967
- Foxs1: (TS24, RT-PCR) PMID:18288644; (TS28, RNase protection) PMID:7689224
- Fpgs: (TS28, RT-PCR)
- Fras1: (TS28, RT-PCR) PMID:17462874
- Frem1: (TS28, RT-PCR) PMID:17462874
- Frem2: (TS28, RT-PCR) PMID:17462874
- Frk: (TS28, RT-PCR)
- Frmd4a: (TS28, RT-PCR) PMID:19075228; (TS27, RT-PCR) PMID:19075228; 2 more
- Frmd6: (TS15, RNA in situ) PMID:17462595
- Frmd7: (TS19, RT-PCR) PMID:19265863; (TS28, RT-PCR) PMID:19265863; 9 more
- Frs2: (TS17, RNA in situ) PMID:11335123; (TS28, knock-in reporter) PMID:24194600; 1 more
- Frs3: (TS17, RNA in situ) PMID:11335123
- Fry: (TS28, RT-PCR) PMID:11353515
- Frzb: (TS27, RT-PCR) PMID:21041481; (TS22, RNA in situ) PMID:14681479; 7 more
- Fscn1: (TS20, RNA in situ) PMID:15465486; (TS15, RNA in situ) PMID:15465486; 5 more
- Fst (follistatin): (TS20, RNA in situ) PMID:7821227; (TS21, RNA in situ) PMID:7821227; 1 more
- Fstl1: (TS20, RNA in situ) PMID:17129766; (TS28, RT-PCR) PMID:20861081; 1 more
- Fstl3: (TS28, RT-PCR) PMID:28077597
- Fstl5: (TS23, RNA in situ) PMID:33105483
- Fth1: (TS22, RNA in situ) PMID:14681479; (TS28, knock-in reporter) PMID:24194600
- Ftsj3: (TS28, RT-PCR) PMID:8842733
- Fubp1 (far upstream element (FUSE) binding protein 1): (TS24, western) PMID:9739993; (TS21, western) PMID:9739993
- Fubp3: (TS22, RNA in situ) PMID:14681479
- Fuca1: (TS22, RNA in situ) PMID:14681479
- Furin: (TS12, RNA in situ) PMID:9811571; (TS11, RNA in situ) PMID:9811571; 2 more
- Fus: (TS28, western) PMID:11422378
- Fxn: (TS22, RNA in situ) PMID:9331900; (TS22, RNA in situ) PMID:9241270; 1 more
- Fxr1: (TS28, RT-PCR) PMID:25313962; (TS28, RT-PCR) PMID:16000371; 13 more
- Fxyd1: (TS28, northern) PMID:11410367
- Fxyd2: (TS28, RT-PCR) PMID:11526196
- Fxyd5 (FXYD domain-containing ion transport regulator 5): (TS28, northern) PMID:9032278
- Fyn: (TS22, RNA in situ) PMID:14681479; (TS28, northern) PMID:9185665
- Fzd1: (TS22, RNA in situ) PMID:14681479; (TS24, RT-PCR) PMID:26979619; 10 more
- Fzd10: (TS26, RT-PCR) PMID:21041481; (TS22, RNA in situ) PMID:14681479; 3 more
- Fzd2 (frizzled class receptor 2): (TS21, RNA in situ) PMID:10903145; (TS27, RT-PCR) PMID:21041481; 12 more
- Fzd3 (frizzled class receptor 3): (TS26, RT-PCR) PMID:21041481; (TS28, RT-PCR) PMID:21041481; 3 more
- Fzd4: (TS26, RT-PCR) PMID:21041481; (TS22, RT-PCR) PMID:21041481; 4 more
- Fzd5: (TS28, RT-PCR) PMID:21041481; (TS26, RT-PCR) PMID:21041481; 2 more
- Fzd6: (TS26, RT-PCR) PMID:21041481; (TS23, RNA in situ) PMID:21267068; 5 more
- Fzd7: (TS26, RT-PCR) PMID:21041481; (TS28, RT-PCR) PMID:21041481; 6 more
- Fzd8: (TS27, RT-PCR) PMID:21041481; (TS26, RT-PCR) PMID:21041481; 5 more
- Fzd9: (TS28, northern) PMID:10198163; (TS20, RT-PCR) PMID:32511952; 4 more
- G3bp1: (TS28, knock-in reporter) PMID:24194600; (TS22, RNA in situ) PMID:14681479
- G6pc1: (TS25, RT-PCR) PMID:27215380
- G6pc3 (glucose 6 phosphatase, catalytic, 3): (TS25, RT-PCR) PMID:27215380
- G6pdx: (TS28, RT-PCR) PMID:9169132; (TS25, RT-PCR) PMID:27215380
- Gaa: (TS28, northern) PMID:10233847
- Gab1: (TS28, northern) PMID:8906793; (TS28, western) PMID:30154213
- Gabarapl2: (TS28, knock-in reporter) PMID:24194600
- Gabbr1: (TS28, knock-in reporter); (TS28, RT-PCR)
- Gabpa: (TS22, western) PMID:15361867; (TS28, northern) PMID:15656975; 6 more
- Gabpb1: (TS28, northern) PMID:15656975; (TS28, RT-PCR) PMID:15656975
- Gabra3: (TS28, RT-PCR)
- Gabrb1 (gamma-aminobutyric acid type A receptor subunit beta 1): (TS22, RNA in situ) PMID:14681479
- Gabrb2 (gamma-aminobutyric acid type A receptor subunit beta 2): (TS22, RNA in situ) PMID:14681479
- Gabre: (TS22, RNA in situ) PMID:14681479
- Gabrq: (TS28, RT-PCR)
- Gad1: (TS28, RT-PCR) PMID:25322942; (TS28, RT-PCR)
- Gad2: (TS22, RNA in situ) PMID:14681479
- Gadd45b: (TS13, RNA in situ) PMID:21843656; (TS22, RT-PCR) PMID:37067297
- Gadd45g: (TS27, RT-PCR) PMID:27694478; (TS26, RT-PCR) PMID:27694478; 1 more
- Gal: (TS13, RNA in situ) PMID:18973680; (TS28, RT-PCR); 1 more
- Galk1: (TS22, RNA in situ) PMID:14681479
- Galk2 (galactokinase 2): (TS22, RNA in situ) PMID:14681479
- Galm: (TS25, RT-PCR) PMID:27215380
- Galnt1: (TS22, RNA in situ) PMID:14681479
- Galnt13: (TS27, RT-PCR) PMID:27629416
- Galnt17: (TS22, RNA in situ) PMID:14681479
- Galnt18: (TS22, RNA in situ) PMID:14681479
- Galnt3: (TS22, RNA in situ) PMID:14681479
- Gan: (TS28, western) PMID:21486449
- Ganab: (TS22, RNA in situ) PMID:14681479
- Gapdh: (TS17, RT-PCR) PMID:19998061; (TS22, RNA in situ) PMID:17626619; 5 more
- Gapdhs: (TS25, RT-PCR) PMID:27215380
- Gars1 (glycyl-tRNA synthetase 1): (TS22, RNA in situ) PMID:14681479
- Gart: (TS28, RT-PCR) PMID:12466854; (TS17, RNA in situ) PMID:12466854
- Gas1: (TS28, RT-PCR); (TS20, RNA in situ) PMID:11356029; 7 more
- Gas2l3: (TS28, RT-PCR) PMID:28698371; (TS26, RT-PCR) PMID:28698371; 3 more
- Gas5: (TS22, RNA in situ) PMID:14681479
- Gask1b: (TS22, RNA in situ) PMID:18956345; (TS19, RNA in situ) PMID:18956345; 2 more
